# NC2beta (Negative Cofactor 2beta)

Organism: Drosophila melanogaster
Source: TFLink, small- and large-scale evidence

Targets (135):
MED4, RpL7, CG5558, CG31998-RA, RpS16, tty, CG8079, RpL34b, ci, RpL18, ppk29, CG8132, papi, plu, Nacalpha, gro, CAP, fws, Shc, Fbxl4, Nup154, Nelf-E, CG6537, sgll, CG10555,
CG7943, RpL23A, Megf8, l(2)not2, RpLP2, NaCP60E, RpL32, cbt, CG3776, fliI, CG15747, ph-p, px, Vha100-2, CG2993, RpL4, Brf, Top3beta, px-RC, RpLP0, CG13531, Mybbp1A, Ssl1, Fkbp14, CG4927,
l(1)G0320, RpL30, RpL11, Pex11, eEF5, RpL36A, CG8353, CG8360, RpL19, RpS15Aa, RpS4, CG42353, RpS15, CG3902, RpL12, CG9216, RpL22, CG4294, POLDIP2, chn, RpL36, Rack1, RpL23, Tina-1, TRAM,
CG8908, RpL9, MESR4, CG8372, Gprk2, RpL37-1, wuho, CG31998, HmgZ, sp3, bgcn, mts, CG7130, RpS3A, CG12643, eIF2Bbeta, CG31808-RC, RpS18, mRpL41, MESR4-RB, RpS28b, CG42354, CG18549, CG1888, bves,
Dus2, RpS27, InR, CG42327, Spec2, CG9399, RpL26, RpL13A, moody, CG8320, RpL35A, RpL18A, sds22, Nup37, RpL41, mtSSB, Nsun5, BCAS2, Ripalpha, RpL17, CG1677, jp, Stt3A, Alg3, Boot,
Dph4, Polr2F, PNPase, Chro, Ugalt, CG2059, eEF1gamma, RpL14, Neos, RpL24
